# glutathione-disulfide reductase (NADPH) activity

Organism: Caenorhabditis elegans
Source: Gene Ontology annotations
Aspect: molecular function
Evidence codes: IBA biological aspect of ancestor; IDA direct assay; IEA electronic annotation

Catalysis of the reaction: 2 glutathione + NADP+ = glutathione disulfide + NADPH + H+.

Genes annotated directly (2):
- gsr-1 (Glutathione reductase, mitochondrial): enables, IDA PMID:23593298; IDA PMID:27117030; IEA; IBA
- trxr-2 (putative glutathione reductase 2): enables, IEA

Identifier: GO:0004362
Synonyms: glutathione reductase activity; glutathione-disulfide reductase (NADP) activity; glutathione-disulfide reductase activity; glutathione-disulphide reductase activity
Parent terms: is a glutathione disulfide oxidoreductase activity; is a antioxidant activity; is a oxidoreductase activity, acting on a sulfur group of donors, NAD(P) as acceptor
